# nickel cation import across plasma membrane

Organism: Schizosaccharomyces pombe
Source: Gene Ontology annotations
Aspect: biological process
Evidence codes: IBA biological aspect of ancestor; IMP mutant phenotype

The directed movement of nickel cations from outside of a cell, across the plasma membrane and into the cytosol.

Genes annotated directly (1):
- nic1 (plasma membrane NiCoT heavy metal ion transmembrane transporter Nic1): involved in, IMP PMID:10748059; IBA

Identifier: GO:0098716
Synonyms: nickel cation import into cell
Parent terms: is a nickel cation transmembrane transport; is a inorganic cation import across plasma membrane
